Organism: Rattus norvegicus
Source: Gene Ontology annotations
Aspect: biological process
Evidence codes: IBA biological aspect of ancestor; IEA electronic annotation; ISO sequence orthology; ISS sequence or structural similarity; TAS traceable author statement

Genes annotated directly (7):
- Polr2f: involved in, TAS PMID:10393248; IEA; ISO
- Polr1d: involved in, ISO; IEA
- Gtf3c6: involved in, IEA; IBA; ISO
- Crcp (CGRP receptor component): involved in, ISS; ISO
- Gtf3c3: involved in, IEA
- Gtf3a: involved in, IEA
- Tbp (TATA box binding protein): acts upstream of or within, ISO | involved in, ISO

Genes annotated directly: involved in, ISO (9):
LOC120098305, Polr2l, Polr1c, Polr3k, Polr2h, Polr3a, Polr3b, Gtf3c2, Polr2k

Genes annotated directly: involved in, IEA; ISO (8):
- Polr2e
- Polr3c
- Polr3d
- Polr3e
- Polr3f
- Polr3g
- Polr3gl
- Polr3h

Further genes annotated to more specific terms (11):
- Snapc4 (small nuclear RNA activating complex, polypeptide 4)
- Ice2 (interactor of little elongation complex ELL subunit 2)
- Gtf3c5
- Gtf3c1
- Snapc5 (small nuclear RNA activating complex, polypeptide 5)
- Zc3h8 (zinc finger CCCH type containing 8)
- Polr2sl1
- Ell
- Snapc3 (small nuclear RNA activating complex, polypeptide 3)
- Gtf3c4
- Ice1 (interactor of little elongation complex ELL subunit 1)

GO term: transcription by RNA polymerase III
The synthesis of RNA from a DNA template by RNA polymerase III, originating at an RNAP III promoter.
Identifier: GO:0006383
Synonyms: transcription from Pol III promoter; transcription from RNA polymerase III promoter
Parent terms: is a DNA-templated transcription
Child terms with annotated genes: transcription initiation at RNA polymerase III promoter (25); termination of RNA polymerase III transcription (18); 5S class rRNA transcription by RNA polymerase III (2); snRNA transcription by RNA polymerase III (7); tRNA transcription by RNA polymerase III (6)
